Organism: Canis lupus familiaris
Source: Gene Ontology annotations
Aspect: biological process
Evidence codes: IBA biological aspect of ancestor; IEA electronic annotation

Genes annotated directly (2):
- ALPK3 (alpha kinase 3): involved in, IBA; IEA
- LRRC10 (leucine rich repeat containing 10): involved in, IBA

Genes annotated directly: involved in, IEA (7):
- ACTN2 (actinin alpha 2)
- MYH11 (myosin heavy chain 11)
- PRICKLE1 (prickle planar cell polarity protein 1)
- ASB2 (ankyrin repeat and SOCS box containing 2)
- PLEC (plectin)
- TTN (titin)
- ALPK2 (alpha kinase 2)

Further genes annotated to more specific terms (19):
PDGFRB, MAML1, ISL1, BMP10, FHL2, NEBL, PDGFRA, NKX2-6, TBX5, CSRP3, NRAP, HEY2, TCAP, BMPR1A, NEB, PROX1, FHOD3, MYLK3, SHOX2

GO term: cardiac muscle cell development
The process whose specific outcome is the progression of a cardiac muscle cell over time, from its formation to the mature state.
Identifier: GO:0055013
Synonyms: cardiac muscle fiber development; cardiac muscle fibre development; cardiomyocyte cell development; heart muscle cell development
Parent terms: is a striated muscle cell development; is a cardiac cell development; part of cardiac muscle cell differentiation
Child terms with annotated genes: cardiac myofibril assembly (11); atrial cardiac muscle cell development (2); ventricular cardiac muscle cell development (5); cardiac pacemaker cell development (5)
